# PMC12271188-Table_3.XLSX-total-RELA_RELA

Organism: Homo sapiens
Source: Harmonizome dataset Rummagene Transcription Factor Associations 2026
Set type: transcription factor
Association: gene-transcription factor associations from automated text-mining of biomedical literature
Measurement: association by text-mining

Genes (112):
CA4, SLC29A1, NR2F2, MPO, PRKN, TEK, TLR9, PTPRC, CCNE2, NOS2, JAK1, PDE4B, PARP1, NOS3, ABL1, ABCB4, KDM5D, AKT3, DYRK1A, SIRT3, LONP1, GRIA2, PPARG, DHFR2, CDK7,
CXCL8, RORA, MT-CO2, FLT4, HSPD1, AHR, RET, HTR1E, ADORA3, IL1B, NR3C1, GJC2, CCL20, GALR3, CYP2C19, PNP, SIRT2, LPIN1, HAVCR1, FGB, BNIP3L, GPR35, EDN1, CA5A, KLF15,
KDR, ROCK1, SIRT1, RPS6KB1, LCK, CASP9, HTR4, SRC, MAPK8, FYN, CLK1, SLC22A8, FDPS, CSNK2A1, CTDSP1, TERT, DUSP3, DNMT1, IMPDH2, CYP2C9, LIPE, CDKN1A, ACACB, NFKBIA, ALPL,
TCEAL7, NT5M, ANPEP, RAC1, HMOX1, USP18, ADK, ADORA2A, EIF2S1, HSP90AB1, NR2E3, ADA, FLT3, S1PR2, BCL2A1, CYP3A4, SLC22A6, P2RY1, TNF, TP53, CAT, IRF4, APOBEC3A, CYP17A1, HSD11B1,
CYP2E1, GRM4, HCK, PTGS2, ADORA1, ADRA2C, NT5E, CASP3, CA5B, P2RY2, DDX3Y, S1PR5

Study: PMC12271188
